# Mutl atpases (MUTL)

Organism: Drosophila melanogaster
Source: FlyBase gene groups

Members (2):
- Mlh1 (Mlh1)
- Pms2 (Pms2)

Identifier: FBgg0001598
Parent terms: subgroup of Atp-dependent dna damage sensors (DDS)
